SYNC
Homo sapiens, miEAA, miRTarBase mature

microRNAs (6):
hsa-miR-124-3p, hsa-miR-1302, hsa-miR-3122, hsa-miR-3913-5p, hsa-miR-4298, hsa-miR-552-5p
